microRNA set: HIST1H2AE
Species: Homo sapiens
Database: miEAA, miRTarBase mature

microRNAs (31):
hsa-miR-1276, hsa-miR-1293, hsa-miR-146a-3p, hsa-miR-204-3p, hsa-miR-221-3p, hsa-miR-29b-2-5p, hsa-miR-3192-5p, hsa-miR-34a-5p, hsa-miR-363-5p, hsa-miR-365a-5p, hsa-miR-3661, hsa-miR-4314, hsa-miR-4483, hsa-miR-4646-5p, hsa-miR-4766-5p, hsa-miR-5693, hsa-miR-619-5p, hsa-miR-6506-5p, hsa-miR-659-3p, hsa-miR-6745, hsa-miR-6748-5p, hsa-miR-6756-5p, hsa-miR-6766-5p, hsa-miR-6769a-5p, hsa-miR-6769b-5p,
hsa-miR-6822-3p, hsa-miR-760, hsa-miR-8057, hsa-miR-9-5p, hsa-miR-92a-3p, hsa-miR-940
